Organism: Drosophila melanogaster
Source: TransmiR v3, literature

Activated microRNAs (1):
- dme-mir-1: S2 cells, EMSA, Luciferase reporter assay; PMID 32303554

Transcription factor: Stat92E (Signal-transducer and activator of transcription protein at 92E)
